NR5A2 (nuclear receptor subfamily 5 group A member 2)
Homo sapiens, ChEA3 tissue library, other lower GI

Content: genes co-expressed with the factor in samples of this tissue

Co-expressed genes (300):
ATP8B1, POF1B, SULT1B1, PLD1, MGAT4A, ANKS4B, GCNT1, GIPC2, CRYBG1, SH3BGRL2, LRRC19, ATP8A1, SEMA6D, A1CF, ADGRG7, CARMIL1, RAPGEF5, ELOVL7, UGT8, EPCAM, MAGI3, NR1H4, CDH17, PRKG2, SOX6,
MPP7, LY75, EML4, PLCXD2, TTC39B, RAVER2, NEDD4L, CCDC68, GPR160, KBTBD11, SACK1B, PDE3A, HNF4G, SLC35D1, PRELID2, NHSL1, TDP2, OAT, TNFRSF11A, FZD5, PAG1, HEPH, DENND5B, RPS6KA3, PRR5L,
DSC2, GOLIM4, NET1, VPS13A, FARP2, ATP10B, GPRIN3, RP11-407N17.3, GLS, PROX1, CASK, RAB11FIP1, ACOX1, GK, TMEM45B, LPGAT1, GUCY2C, CPS1, ISX, SI, RNF128, ACE2, EPB41, PPARA, MACC1,
VAV3, FAM135A, TSPAN8, PCSK1, VIL1, MBNL3, MEP1A, NR3C2, SLC27A2, PLA2G12B, BCL11B, SLC5A12, CHPT1, SPTBN1, CLRN3, CAMK2D, NIPAL1, LGALS2, B3GNT5, GALC, TNIK, MYO5B, TEP1, LCOR, VPS35,
STX7, ERAP1, CHRM3, GALNT1, FAT1, DSG2, SEMA6A, ADAMDEC1, CXADR, DUSP16, SUCLG2, NFKBIZ, CORO2A, PANK3, TSPAN3, TINAG, PFKFB2, C5, TMPRSS2, TM4SF20, LRATD1, EEIG2, SAR1B, GLCE, ENTPD7,
TDRD7, ZZEF1, CYRIB, NPY6RP, GNG12, NCOA4, SGMS1, BMP2K, LY75-CD302, ADD3, SLMAP, SELENOI, BMP5, CA13, MTTP, GALNT5, LIMA1, LNX2, PDLIM5, SLC12A2, MYO6, PBLD, APOB, PPARGC1B, TJP2,
ANO6, SLC17A4, FUCA1, PLOD2, STEAP2, XK, DYRK2, CEBPG, RMND5A, IGF2BP3, F2RL1, SELENOP, RAB3IP, PCSK5, GALNT8, RBM47, CTNNB1, BTNL8, MUC13, CFTR, PTGER4, STX3, CDS1, CAB39, NT5C3A,
GALNT12, ARHGAP18, NDFIP2, SLC46A3, HNF4A, KLF3, GMFBP1, PALS1, NBR1, MACIR, RP11-1J11.1, MYORG, C1GALT1, SULT1E1, PLAC8, APC, HEPACAM2, DDC, GAB1, CMTM4, HKDC1, ERBB3, GATA6, REEP1, IGF2BP1,
RAB3C, CD163L1, AGFG1, ABCC2, MAF, LTA4H, SLC2A2, CCNL1, PTPRK, ACVR1C, NFATC2, IGSF3, ARL4A, PIK3CB, PPIP5K1, ATL2, GBP3, KCNS3, MUC17, SEC24A, RAD17P1, CASP5, ABHD3, SH3RF2, AADAC,
UNC93A, OCLN, CLINT1, BCL2L14, ZNF189, CLCA1, HECA, TRBV29OR9-2, CCNG1, USH1C, TFEC, CLIC5, MIA2, EPHX2, DENND4C, SLCO2B1, ARFGEF2, DSP, GDA, GOLGA4, ATP11B, DENND1B, SMLR1, NR3C1, ENTPD5,
CILK1, C2orf72, GCH1, FLRT3, KLF5, CRACD, CYP2C19, MB21D2, CPEB4, HTR4, UBR2, MTMR4, SULT2A1, MRO, KDM4C, RALGPS1, LPP, LRRC66, AQP11, AGXT2, PDE1C, NDUFS1, PANK1, TOM1L1, AFG3L2,
ALDH18A1, SAMD5, HHLA2, CHP2, MAN1A1, LGALS4, SYK, CLDN2, AGR2, LCORL, COBLL1, SETD3, FLVCR1, RBP2, DOP1A, SYTL2, MYO7B, CD2AP, GSTA1, CASP10, LRPPRC, ZNF91, ADGRG6, COL6A5, H1-5
